stereocilia ankle link
Macaca mulatta, Gene Ontology annotations

A stereocilia coupling link that is composed of a fine filament present in developing stereocilia that couples the bases of individual stereocilia to one another. They are not present in mature stereocilia.

Identifier: GO:0002141
Parent terms: is a stereocilia coupling link
Child terms with annotated genes: stereocilia ankle link complex (3)
Aspect: cellular component
Evidence codes: IEA electronic annotation

Genes annotated directly (3):
- ANKS4B (ankyrin repeat and sterile alpha motif domain containing 4B): is active in, IEA
- USH2A (usherin): is active in, IEA | located in, IEA
- WHRN (whirlin): located in, IEA

Further genes annotated to more specific terms (1):
- USH1C (USH1 protein network component harmonin)
